Organism: Escherichia coli K-12
Source: Gene Ontology annotations
Aspect: molecular function
Evidence codes: IDA direct assay

Genes annotated directly (1):
- sstT (serine/threonine:Na(+) symporter): enables, IDA PMID:12097162

Further genes annotated to more specific terms (20):
- bcr (multidrug efflux pump Bcr)
- brnQ (branched chain amino acid transporter BrnQ)
- cycA (D-serine/alanine/glycine:H(+)symporter)
- cydC (heme ABC transporter subunit CydC)
- cydD (heme ABC transporter subunit CydD)
- cyuP (L-cysteine importer)
- glnP (L-glutamine ABC transporter membrane subunit)
- glnQ (L-glutamine ABC transporter ATP binding subunit)
- leuE (leucine exporter)
- livF (branched chain amino acid/phenylalanine ABC transporter ATP binding subunit LivF)
- livG (branched chain amino acid/phenylalanine ABC transporter ATP binding subunit LivG)
- livH (branched chain amino acid/phenylalanine ABC transporter membrane subunit LivH)
- livM (branched chain amino acid/phenylalanine ABC transporter membrane subunit LivM)
- putP (proline:Na(+) symporter)
- rhtA (L-threonine/L-homoserine exporter)
- rhtB (L-homoserine/L-homoserine lactone/L-threonine exporter)
- rhtC (L-threonine exporter)
- tdcC (threonine/serine:H(+) symporter TdcC)
- thrP (threonine/serine:H(+) symporter ThrP)
- yjeH (L-methionine/branched chain amino acid exporter)

GO term: neutral L-amino acid transmembrane transporter activity
Enables the transfer of neutral L-amino acids from one side of a membrane to the other. Neutral amino acids have side chains with no charge at pH 7.3.
Identifier: GO:0015175
Synonyms: neutral amino acid transmembrane transporter activity
Parent terms: is a amino acid transmembrane transporter activity
Child terms with annotated genes: beta-alanine transmembrane transporter activity (1); neutral L-amino acid secondary active transmembrane transporter activity (1); neutral L-amino acid:sodium symporter activity (1); L-valine transmembrane transporter activity (5); L-glutamine transmembrane transporter activity (2); glycine transmembrane transporter activity (1); L-isoleucine transmembrane transporter activity (5); L-leucine transmembrane transporter activity (6); L-proline transmembrane transporter activity (1); L-threonine transmembrane transporter activity (6); alanine transmembrane transporter activity (1); L-cysteine transmembrane transporter activity (4); L-homoserine transmembrane transporter activity (2)
